Organism: Homo sapiens
Source: ChEA3 tissue library, other lower GI
Content: genes co-expressed with the factor in samples of this tissue

Co-expressed genes (300):
AC254952.1, RP11-64C12.7, UNC93B7, OMP, MYO5BP3, AC027612.4, OTOP3, EVPLL, AC255093.1, HCN4, RP11-640A1.4, CDRT15L2, CRYGD, DNM1P17, AC104451.2, CTSE, RP11-203M5.6, ADA, GULOP, AKR1B10P1, DUX4L34, SLC46A1, RP11-12A20.12, RETSAT, C11orf42,
SLC13A2, FABP3P2, RP11-71B7.1, CES2, LSM3P2, CES3, OSBPL7, TM6SF2, PDIA3P2, CLDN15, MAB21L4, CPNE6, SPACA4, RP1-276J11.3, RPS4XP12, SLC25A15P1, IL17RE, RP11-404K5.1, AC073850.6, RP11-359B20.5, SNX18P10, IGHVII-30-1, RP11-108K14.8, SLC2A7, AOC1,
KRT72, RXFP4, AC098828.3, NAT8B, H2AB3, TOMM20P4, SFRP5, KB-1572G7.4, CCDC63, TUBB1P1, OR13C7, TMEM25, RP11-278L15.4, RP11-66C24.1, RP11-434D2.11, RPS27P26, ZNF488, RP11-568A7.1, SLC5A4, RP11-499O7.4, CARMIL3, RP11-46H11.2, KRT74, RP11-666O2.5, TUBBP10,
AKR7L, ABCG8, RP1-85D24.3, RP11-545A16.3, ZBTB7B, CICP7, CHCHD2P1, CAPN13, STPG3, AC132008.1, MAGEA5P, CTB-60B18.6, TSEN15P1, SCARB1, AL135787.1, SHMT1, KCNK10, DYNLT3P1, AC098614.1, TRPV6, FAM197Y9, SPANXN5, CEACAM18, CASP1P1, SLC5A1,
RPS27P29, TMPRSS15, CTD-2085J24.5, SDC1, SLC5A9, PDX1, OIT3, MS4A10, GPRIN1, DQX1, RP11-115L11.1, SCAMP5, KRT2, PCK2, TMEM253, SARM1, NPC1L1, RP11-304F15.5, CIMAP2, FAM3B, AL355480.1, SLC52A1, RAPGEFL1, SPATA31E1, GGT6,
SLC27A4, SMPD3, SLC36A1, CDHR2, GDPD2, RP11-666O2.4, BEST4, GSTM3P1, TKFC, CYP2C9, HCG4P8, RP13-128O4.3, KCNK5, AC024937.2, NR1I2, EXOC3L4, SGK2, SLC67A1, RP11-46I1.2, TRIM3, RP11-723C11.2, RP11-684B2.3, BTD, RP1-20N2.7, HMGA1P5,
SMIM24, AQP7, NHERF4, CHST5, TMEM132E, TMEM171, SLC6A7, FBP1, RP1-4G17.5, DUX4L32, AZGP1P1, EPS8L3, SPATA46, RP11-123J14.1, RP11-404F10.6, SLC6A19, GSTM2P1, SLC26A3, SLC51B, LPIN2, SPATA25, SLC2A5, SLAMF6P1, FUT6, ZNF444P1,
GRAMD1B, SIGLEC12, ANPEP, P2RY2, SLC16A5, GATA4, RP11-514P8.7, RP1-127L4.10, DHRS11, CKMT1B, IL17REL, TREHP1, IYD, AC093162.5, CASP16P, ACOX2, CYP4F12, TIGD3, AKAIN1, TLX2, LPIN3, TM4SF5, C1orf226, RP1-37N7.5, PTGR1,
ACTRT2, AKR1C3, MOGAT2, ENPP7P13, ACO2, RP4-816N1.8, TMEM89, AC005740.4, GALNT6, PAQR8, USP2, FABP1, CIDEB, PRAP1, LUZP6, MYO1A, KRT223P, GSTP1P1, PTK6, ELL3, NT5CP1, RP11-543P15.1, CYP2C18, BEST2, FADS6,
USH1G, CUL4AP1, BRME1, TM4SF4, LMTK1, ACSF2, ADRA1B, GRAMD4, CHAD, PEPD, MGAT3, RP11-744K17.3, DHDH, CDC42BPG, MSMB, SP6, RP11-647O20.1, CKMT1A, SULT4A1, SLC25A20, RP11-476I15.5, PTPRH, SDHA, INPP5J, TRIM10,
TRIM74, B3GALT5, ANKRD9, RBP3, MIGA2, GBA2, RP11-366M4.15, HCN3, PLA2G12B, TEP1, RP11-5O23.1, DBIP2, IFNLR1, RP11-293B20.2, MGAT4B, TMEM82, OR7E85P, PCK1, SLC31A2, HECTD3, LCT, AQP3, EPHA1, HAPLN4, PLCB3,
RP11-514P8.6, ALS2CL, ACSS2, ACE, CYP2D6, RDH5, HADHA, CYP27A1, SLC28A1, RP11-314N13.10, MEP1B, DENND1C, CYP4F3, NGEF, MTARC2, HTR4, SLC25A37, RP11-400G3.5, CYP2D8P, TMEM150B, SACK1E, ZFYVE28, DOLPP1, PLEKHA7, RP3-336K20__B.2

Transcription factor: NKX6-3 (NK6 homeobox 3)
